# hydroxyacylglutathione hydrolase activity

Organism: Homo sapiens
Source: Gene Ontology annotations
Aspect: molecular function
Evidence codes: IBA biological aspect of ancestor; IDA direct assay; IEA electronic annotation

Catalysis of the reaction: an S-(2-hydroxyacyl)glutathione + H2O = a 2-hydroxy carboxylate + glutathione + H+.

Genes annotated directly (3):
- HAGH (hydroxyacylglutathione hydrolase): enables, IDA PMID:8550579; IEA; IBA
- HAGHL (hydroxyacylglutathione hydrolase like): enables, IBA
- PNKD (PNKD metallo-beta-lactamase domain containing): enables, IEA

Identifier: GO:0004416
Parent terms: is a thiolester hydrolase activity
